TFDP3 (transcription factor Dp family member 3)
Homo sapiens, ChEA3 tissue library, all tissues

Content: genes co-expressed with the factor in samples of this tissue

Co-expressed genes (300):
CYP7A1, RTP3, FETUB, CT47A11, CES1P1, CH507-152C13.3, AC236040.1, SLC10A1, CYP2D6, APOC4, SPIC, SERPINC1, SERPINA11, CFHR2, PON1, HSD17B6, AMBP, OTC, TMEM176A, TM4SF5, SLC22A7, GJB1, VTN, CFHR1, FMO3,
RP4-608O15.3, APCS, PROZ, DEFB1, DIO1, CYP2E1, CRYAA, ANGPTL8, KNG1, RNF17, CPN1, RBMY1A1, AC009299.5, HAO2, TST, DPYS, RDH16, ORM2, GAGE12E, HJV, IGFALS, AGXT, SLC25A5P7, RIPPLY3, VN1R87P,
DCAF4L2, CCL15, TEX13C, LECT2, SLC2A2, PAGE2, GAGE13, TARDBPP1, PROC, NOC2LP2, ANKRD26P1, SERPINA7, IGHVII-44-2, CCL16, CYP8B1, AADAC, C8G, UTS2R, SAA4, KHDC1L, UGT1A4, GAGE12H, ARG1, DAO, ABCB4,
DAZL, RP11-603B24.2, HPR, FCAMR, APOF, SERPINA4, GCGR, RP4-675G8.3, ALDH8A1, PATE1, F10, REEP6, KRT17P8, CPN2, SLC38A3, PLA2G12B, SSX2B, PAGE2B, RBMXL2, UGT3A1, UGT1A9, ADH1A, SERPINA10, APOC4-APOC2, DNMT3L,
BAAT, ZMYM5, MAEL, DEFB122, TSPYL6, INHBC, SERPINA1, RPS3AP54, C4BPA, GAL, GBP7, XXBAC-BPG116M5.17, RP11-35N6.6, UBE2M, SULT2A1, KARS1P2, GLYAT, HAUS6P2, KRT18P33, F12, DCAF4L1, RP11-265D19.6, CFHR5, MAGEB16, PMPCAP1,
AC226119.4, BARX1, ALG1L1P, NT5DC2, SLC66A3, C18orf63, PRG4, ALG13, RP11-632K20.6, MAGEA11, CTD-2104P17.1, PON3, EPO, AC078899.3, LRCOL1, HERC5, AGMO, LUZP4, SLC25A5P3, RP11-400G3.5, CDT1, NAGS, AZGP1P1, CMBL, SERPING1,
PRAMEF20, FGL1, FOXR1, MASP2, BRDT, CYP2J2, MATR3, GJD3, HDGFL1, RBMX2P5, ETNK2, ARID3C, FBP1, RPL7L1P5, MEIOB, CYP2C8, APOA5, SLC17A1, RP11-88I21.1, HSD17B13, KLKB1, KCNV2, PHF8, HEBP1, SHMT1,
NBPF13P, UGT2B4, AC136612.1, UTF1, SYCE1, DMRTC2, PRODH2, GPAA1P1, FAM162B, RNF215, HRG, HPD, FAM151A, PSORS1C2, TRAPPC8, VCX3B, EIF3LP1, AMDHD1, OAF, SIAH1, KAT7, NR1I3, SLC22A1, ADH1C, ASGR2,
RARRES2, NCAPD2P1, RBP4, SERPINA6, PIPOX, ISOC2, DDT, PECR, AGT, IGLV6-57, ALDOB, HES4, ARGFX, KRT16P4, UROC1, PDPN, ASPDH, ANG, GOLT1A, ORM1, RP11-404G16.2, RP11-365F18.3, HPX, SPG7, DPRX,
CYP2C9, ADRA2C, SPMIP9, CPB2, COX7B2, BHMT2, F2, RP11-178L8.4, PHF13, UGT2B15, CXADRP2, MAOB, RP11-402P6.13, NANOGNB, SLC17A3, GAGE12F, GAGE12G, ANGPTL3, CCDC172, F13B, PHYH, DZIP3, HAO1, GC, CH507-9B2.2,
H1-10, CYB5A, ETNPPL, RP11-903H12.5, GPRC5C, BHMT, AC010646.3, SSX2, RNF146, DDX43, HOXD13, RP11-807H22.5, CSNK1E, C6, ZNF676, RGN, ZMYND19, VNN3P, PRAMEF18, PTK2, CRAT, GLYATL1, GPR88, MANF, TEX13D,
C1DP2, CES1, APOC3, FOXC1, SYCP3, STK31, SLC16A10, GIP, UNC93A, FKBP6, SPO11, BNC1, AGXT2, PACRGL, HDGFP1, BANF1P2, TRIM15, SLC6A12, AQP11, ARSL, RP11-495P10.9, RP11-468H14.1, RP11-452G18.2, GAGE2E, TMEM176B
